Relations of Homo sapiens STARD13 in curated interaction databases, through Pathway Commons

STARD13 interacts with ADGRB2 (BIND/IntAct/BioGRID/HPRD) [PMID 14697242]; AGR2 (BioGRID) [PMID 30575818]; CBY1 (IntAct/BioGRID) [PMID 27173435]; CDC25C (IntAct/BioGRID) [PMID 27173435]; CGN (IntAct/BioGRID) [PMID 27173435]; DCLK1 (IntAct/BioGRID) [PMID 27173435]; DENND1A (IntAct/BioGRID) [PMID 27173435]; DENND4C (IntAct/BioGRID) [PMID 27173435]; DLC1 (BioGRID) [PMID 32203420]; EIF4E2 (IntAct/BioGRID) [PMID 27173435]; EPB41L1 (BIND/IntAct/BioGRID/HPRD) [PMID 14697242]; GIGYF1 (IntAct/BioGRID) [PMID 27173435]; HDAC4 (IntAct/BioGRID) [PMID 27173435]; HMGCR (BIND/IntAct/BioGRID/HPRD) [PMID 14697242]; HSP90AA1 (BioGRID) [PMID 14697242]; HSP90AB1 (BIND/IntAct/HPRD) [PMID 14697242]; INPP5E (IntAct/BioGRID) [PMID 27173435]; ITPR1 (BIND/IntAct/BioGRID/HPRD) [PMID 14697242]; KCTD3 (IntAct/BioGRID) [PMID 27173435]; KIF13B (IntAct/BioGRID) [PMID 27173435]; KIF1B (BIND/IntAct/BioGRID/HPRD) [PMID 14697242]; KSR1 (IntAct/BioGRID) [PMID 27173435]; LIMA1 (IntAct/BioGRID) [PMID 27173435]; LRFN1 (IntAct/BioGRID) [PMID 27173435]; MAGI1 (IntAct/BioGRID) [PMID 27173435].
STARD13 interacts with MAST3 (IntAct/BioGRID) [PMID 27173435]; MRPS9 (IntAct/BioGRID) [PMID 30021884]; MYC (BioGRID) [PMID 29467282]; NF1 (IntAct/BioGRID) [PMID 27173435]; PCNA (IntAct) [PMID 26030842]; PPM1H (IntAct/BioGRID) [PMID 27173435]; PRDM4 (BIND) [PMID 14697242]; RTKN (IntAct/BioGRID) [PMID 27173435]; S100A7 (IntAct/BioGRID) [PMID 28514442]; SERPINB4 (IntAct/BioGRID) [PMID 28514442, 33961781]; SH3PXD2A (IntAct/BioGRID) [PMID 27173435]; SIPA1L1 (IntAct/BioGRID) [PMID 27173435]; SMAD1 (BIND/IntAct/BioGRID/HPRD) [PMID 15231748]; SMARCD3 (BIND/BioGRID) [PMID 14697242]; SRGAP2 (IntAct/BioGRID) [PMID 27173435]; TAX1BP1 (BIND/IntAct/BioGRID/HPRD) [PMID 14697242]; TESK2 (IntAct/BioGRID) [PMID 27173435]; TNFSF8 (BIND) [PMID 14697242]; TUBA1A (BioGRID) [PMID 14697242]; TUBA1B (BIND/IntAct) [PMID 14697242]; TUBA4A (IntAct/HPRD) [PMID 14697242]; VIRMA (BioGRID) [PMID 29507755]; ZBTB21 (IntAct/BioGRID) [PMID 27173435]; ZNF638 (IntAct/BioGRID) [PMID 27173435].